# NR1H2 (nuclear receptor subfamily 1 group H member 2)

Organism: Homo sapiens
Source: ChEA3 tissue library, osteoblast
Content: genes co-expressed with the factor in samples of this tissue

Co-expressed genes (300):
KEAP1, TEX264, UBXN6, WDR24, SLC35B2, AGTRAP, PCGF1, FKBP8, TMEM115, SQSTM1, TGIF1, FBXW5, PIM3, NAIF1, DEDD2, SLC66A1, NUDT22, STARD3, TRAF7, NIBAN2, NAGS, CIAO3, SLC35H1, SLC39A1, LMAN2,
PHLDA3, DNAJB2, ZC3H12A, MAPK13, NAMPTP1, OAZ1, RGS2, ACADS, SLC66A2, HLA-E, ZBTB17, PITPNM1, CDK9, CHST2, NINJ1, C11orf68, CXCL2, ICAM1, EGLN2, PPP1R37, NFKBIA, IL17RC, C1QTNF1, EDEM2, BANP,
IL4I1, PLIN2, RNF114, KIAA2013, EMC3, ST3GAL4, AUP1, DNAJB12, GPN2, AKR1B1, ACTR1B, PEX16, HACL2, ZNF282, USF2, CHI3L2, CNPY3, CXXC1, MPG, ALG3, STEAP1, HLA-C, PELI3, TMEM222, WIPI2,
ZBTB7B, UNC45A, CDKN1A, RAD23A, CXCL3, TNIP2, CYB561D2, TPRA1, MAP2K2, GPANK1, PLEKHM2, NELFA, TMEM147, IRAK2, IL6, CEBPB, ACY1, MEPCE, COXFA4L3, THEMIS2, B3GAT3, AMPD3, FTL, BAX, VPS11,
LY6E, TMEM179B, CORO1B, TOM1, CPTP, GPR108, HYAL2, MGAT1, TYMP, NR0B1, ALG12, MT2A, TRIP6, ESS2, TNFRSF1B, PDPN, STUB1, JADE2, TRAF3IP2, TMEM132A, ARAP1, RASD1, CNP, AREG, POLRMT,
PTDSS2, CBR1, CSF3, HEXIM2, AGPAT2, TUBGCP2, POU2F2, SIRT6, LRPAP1, IFI6, PF4V1, IFITM1, CTDP1, CANT1, DPP7, ZNF710, PNPLA6, IRF2BPL, TRMT2A, SPSB3, DHRSX, TLE1P1, ADCK5, MOB2, MAF1,
GRINA, OAF, RHBDD3, APBA3, MAEA, HPS6, VPS37D, OGFR, TIGD5, CD82, CXCL1, CXCL8, HS1BP3, MUL1, NFKB2, PLTP, HOMER3, DENND1A, TBC1D17, TMEM205, HSD17B1, RETREG2, SMIM29, UPF1, GRTP1,
ORAI3, DNPEP, FCMR, CTSL, PHC2, NOB1, TMEM101, COMMD5, HMGCL, SPATA2L, AEN, WDR13, PIP4P1, DALRD3, VPS28, CHMP1A, AIFM2, FADD, TPST1, SLC39A3, NAMPT, COQ8A, PLEKHO2, PFKM, ZDHHC12,
COG8, IRF9, PAOX, SHARPIN, AKR7A2, RELB, CTD-2576F9.1, BRF1, HSD11B1, RAB43, SDCBP2, TMEM79, ERGIC3, RAB20, CACNA1G, KCNIP3, LRIG1, IMP3, JOSD2, CHST7, NECAP2, AKR1C1, PDE4B, DNAL4, ADPRS,
FAH, H2BC19P, FAM3A, LRRC47, PEX14, CBX8, GHDC, GYPC, UNC93B1, REXO4, CASP1, SPHK2, THAP3, SCO2, CH25H, TRADD, RP6-159A1.2, THAP4, ING4, FO538757.1, DGAT2, WASH3P, METTL25B, POLL, ZNF787,
HSPA1B, RP11-1035H13.3, RBM4, NEU1, GDNF, TMEM35B, XPC, XAB2, ART5, KLHL21, SMOX, POLD4, TSPAN4, SYMPK, COQ9, KLHL26, PIAS4, MTG2, SCAMP4, SLC16A3, RABAC1, TOLLIP, SLC43A3, FTH1, FAM32A,
PHF1, TPBG, SLC22A4, EIF4BP7, IL24, MAP2K7, RFX1, TMEM53, AAMP, FRAT1, EHMT2, DNM1, RP11-599B13.6, P2RY11, SPR, MRM1, FUZ, TMBIM1, PDLIM4, PPL, SHISA5, CD40, MED16, SFRP1, C19orf25
